conversion of methionyl-tRNA to N-formyl-methionyl-tRNA (GO:0071951)
Mus musculus, miEAA, GO Annotations indirect mature

microRNAs (11):
- mmu-miR-126a-5p
- mmu-miR-1927
- mmu-miR-1933-3p
- mmu-miR-3071-5p
- mmu-miR-3097-3p
- mmu-miR-329-3p
- mmu-miR-362-3p
- mmu-miR-5119
- mmu-miR-717
- mmu-miR-7a-5p
- mmu-miR-7b-5p
